positive regulation of somatic stem cell division
Homo sapiens, Gene Ontology annotations

Any process that activates or increases the frequency, rate or extent of somatic stem cell division.

Identifier: GO:1904677
Synonyms: positive regulation of somatic stem cell renewal; up regulation of somatic stem cell division; up regulation of somatic stem cell renewal; up-regulation of somatic stem cell division; up-regulation of somatic stem cell renewal; upregulation of somatic stem cell division
Parent terms: is a positive regulation of cell division; is a regulation of somatic stem cell division
Regulates: positively regulates somatic stem cell division
Aspect: biological process
Evidence codes: IEA electronic annotation

Genes annotated directly (1):
- LBH (LBH regulator of Wnt signaling pathway): involved in, IEA
